Organism: Nakaseomyces glabratus CBS 138
Source: Gene Ontology annotations
Aspect: molecular function
Evidence codes: IEA electronic annotation

Genes annotated directly (1):
- CAGL0D02200g: enables, IEA

GO term: beta-tubulin binding
Binding to the microtubule constituent protein beta-tubulin.
Identifier: GO:0048487
Synonyms: beta tubulin binding
Parent terms: is a tubulin binding
